Structure: embryonic/larval crystal cell
Species: Drosophila melanogaster
Database: Alliance of Genome Resources curated wild-type expression
Description: Hemocyte of the embryo and larva. A cell that is slightly larger than the plasmatocytes and is distinguished by containing large crystalline inclusions of prophenol oxidase that are not membrane bound (Brehelin, 1982). Crystal cells represent less than 5% of all mature larval hemocytes. They are non-phagocytic cells that facilitate innate immune and wound-healing responses by mediating the process of melanization.
Identifier: FBbt:00001690
Synonyms: Oe; oenocytoid
Parent terms: is a embryonic/larval hemocyte; is a mesodermal derivative; is a crystal cell

Genes expressed here (117):
- mamo (maternal gene required for meiosis): (embryonic stage 13, RNA in situ); (embryonic stage 14, RNA in situ); 2 more
- car (carnation): (embryonic stage 15, RNA in situ); (embryonic stage 14, RNA in situ); 2 more
- Gasp (gasp): (embryonic stage 15, RNA in situ); (embryonic stage 13, RNA in situ); 2 more
- CG7943 (uncharacterized protein): (embryonic stage 13, RNA in situ); (embryonic stage 16, RNA in situ); 2 more
- aay (astray): (embryonic stage 16, RNA in situ); (embryonic stage 15, RNA in situ); 2 more
- CG15739 (uncharacterized protein): (embryonic stage 15, RNA in situ); (embryonic stage 14, RNA in situ); 2 more
- Osbp (Oxysterol binding protein): (embryonic stage 14, RNA in situ); (embryonic stage 16, RNA in situ); 2 more
- Sirup (Starvation-upregulated protein): (embryonic stage 15, RNA in situ); (embryonic stage 14, RNA in situ); 2 more
- vsg (visgun): (embryonic stage 14, RNA in situ); (embryonic stage 15, RNA in situ); 2 more
- N (Notch): (third instar larval stage, immunohistochemistry) PMID:24318532
- Chd64 (Chd64): (embryonic stage 15, RNA in situ); (embryonic stage 16, RNA in situ); 2 more
- sgl (sugarless): (embryonic stage 13, RNA in situ); (embryonic stage 14, RNA in situ); 2 more
- GstE12 (Glutathione S transferase E12): (embryonic stage 15, RNA in situ); (embryonic stage 14, RNA in situ); 2 more
- crq (croquemort): (embryonic stage 16, RNA in situ); (embryonic stage 14, RNA in situ); 2 more
- Zip99C (Zinc/iron regulated transporter-related protein 99C): (embryonic stage 13, RNA in situ); (embryonic stage 15, RNA in situ); 2 more
- Hsp26 (Heat shock protein 26): (embryonic stage 13, RNA in situ); (embryonic stage 15, RNA in situ); 2 more
- Cat (Catalase): (embryonic stage 13, RNA in situ); (embryonic stage 14, RNA in situ); 2 more
- Ance-4 (Ance-4): (embryonic stage 16, RNA in situ); (embryonic stage 14, RNA in situ); 2 more
- Ttd14 (TRPL translocation defect 14): (embryonic stage 15, RNA in situ); (embryonic stage 14, RNA in situ); 2 more
- PPO3 (Prophenoloxidase 3): (late extended germ band stage, RNA in situ) PMID:14657024; (embryonic stage 11, RNA in situ) PMID:14657024; 14 more
- Cndp2 (Cytosolic non-specific dipeptidase 2): (embryonic stage 15, RNA in situ); (embryonic stage 16, RNA in situ); 2 more
- scf (supercoiling factor): (embryonic stage 16, RNA in situ); (embryonic stage 15, RNA in situ); 2 more
- slp1 (sloppy paired 1): (embryonic stage 15, RNA in situ); (embryonic stage 13, RNA in situ); 2 more
- Pxn (Peroxidasin): (embryonic stage 14, RNA in situ); (embryonic stage 15, RNA in situ); 2 more
- heix (heixuedian): (third instar larval stage, immunohistochemistry) PMID:25530181
- PPO2 (Prophenoloxidase 2): (embryonic stage 13, RNA in situ); (embryonic stage 14, immunohistochemistry) PMID:17418114; 4 more
- CalpB (Calpain-B): (embryonic stage 16, RNA in situ); (embryonic stage 14, RNA in situ); 2 more
- CG14629 (uncharacterized protein): (embryonic stage 13, RNA in situ); (embryonic stage 14, RNA in situ); 2 more
- VhaAC39-1 (Vacuolar H[+] ATPase AC39 subunit 1): (embryonic stage 13, RNA in situ); (embryonic stage 16, RNA in situ); 2 more
- atos (atossa): (embryonic stage 16, RNA in situ); (embryonic stage 13, RNA in situ); 2 more
- Prx2 (Peroxiredoxin 2): (embryonic stage 16, RNA in situ); (embryonic stage 14, RNA in situ); 3 more
- mthl10 (methuselah-like 10): (embryonic stage 12, RNA in situ) PMID:22711569; (embryonic stage 13, RNA in situ) PMID:22711569; 5 more
- sima (similar): (adult stage, immunohistochemistry) PMID:21636775
- cpb (capping protein beta): (embryonic stage 14, RNA in situ); (embryonic stage 16, RNA in situ); 2 more
- CG10602 (uncharacterized protein): (embryonic stage 15, RNA in situ); (embryonic stage 16, RNA in situ); 2 more
- PPO1 (Prophenoloxidase 1): (embryonic stage 16, RNA in situ) PMID:17417793; (embryonic stage 16, RNA in situ); 8 more
- srp (serpent): (embryonic stage 11, in situ reporter) PMID:15239955; (embryonic stage 16, in situ reporter) PMID:15239955; 9 more
- Ugt37D1 (UDP-glycosyltransferase family 37 member D1): (embryonic stage 14, RNA in situ); (embryonic stage 15, RNA in situ); 2 more
- CG6726 (uncharacterized protein): (embryonic stage 15, RNA in situ); (embryonic stage 14, RNA in situ); 2 more
- CG17109 (uncharacterized protein): (embryonic stage 13, RNA in situ); (embryonic stage 14, RNA in situ); 2 more
- CG7860 (uncharacterized protein): (embryonic stage 13, RNA in situ); (embryonic stage 16, RNA in situ); 2 more
- Cyt-b5-r (Cytochrome b5-related): (embryonic stage 15, RNA in situ); (embryonic stage 13, RNA in situ); 2 more
- Gip (GIP-like): (embryonic stage 13, RNA in situ); (embryonic stage 15, RNA in situ); 2 more
- CG17110 (uncharacterized protein): (embryonic stage 16, RNA in situ); (embryonic stage 13, RNA in situ); 2 more
- Tsp2A (Tetraspanin 2A): (embryonic stage 16, RNA in situ); (embryonic stage 14, RNA in situ); 2 more
- fbp (fructose-1,6-bisphosphatase): (embryonic stage 14, RNA in situ); (embryonic stage 15, RNA in situ); 2 more
- Hml (Hemolectin): (larval stage, immunohistochemistry) PMID:14651939; (larval stage, in situ reporter) PMID:25398939
- CG5958 (uncharacterized protein): (embryonic stage 15, RNA in situ); (embryonic stage 14, RNA in situ); 2 more
- Rift (Riboflavin transporter): (embryonic stage 13, RNA in situ); (embryonic stage 14, RNA in situ); 2 more
- nemy (no extended memory): (embryonic stage 15, RNA in situ); (embryonic stage 13, RNA in situ); 2 more
- CG31431 (uncharacterized protein): (embryonic stage 15, RNA in situ); (embryonic stage 13, RNA in situ); 2 more
- CG2915 (uncharacterized protein): (embryonic stage 16, RNA in situ); (embryonic stage 14, RNA in situ); 2 more
- peb (pebbled): (third instar larval stage, immunohistochemistry) PMID:25779703
- CG10467 (uncharacterized protein): (embryonic stage 15, RNA in situ); (embryonic stage 13, RNA in situ); 2 more
- C1GalTA (Core 1 Galactosyltransferase A): (embryonic stage 13, RNA in situ); (embryonic stage 15, RNA in situ); 2 more
- Sply (Sphingosine-1-phosphate lyase): (embryonic stage 13, RNA in situ); (embryonic stage 16, RNA in situ); 2 more
- CG2003 (uncharacterized protein): (embryonic stage 13, RNA in situ); (embryonic stage 14, RNA in situ); 2 more
- wg (wingless): (late third instar larval stage, immunohistochemistry) PMID:19460351
- AhcyL2 (Adenosylhomocysteinase like 2): (embryonic stage 13, RNA in situ); (embryonic stage 15, RNA in situ); 2 more
- asrij (asrij): (larval stage, immunohistochemistry) PMID:22110713
- cv-d (crossveinless d): (embryonic stage 16, RNA in situ); (embryonic stage 15, RNA in situ); 2 more
- CG6769 (uncharacterized protein): (embryonic stage 13, RNA in situ); (embryonic stage 16, RNA in situ); 2 more
- CG8745 (uncharacterized protein): (embryonic stage 14, RNA in situ); (embryonic stage 13, RNA in situ); 2 more
- dor (deep orange): (embryonic stage 13, RNA in situ); (embryonic stage 15, RNA in situ); 2 more
- MsrA (Methionine sulfoxide reductase A): (embryonic stage 16, RNA in situ); (embryonic stage 13, RNA in situ); 2 more
- CG11151 (uncharacterized protein): (embryonic stage 14, RNA in situ); (embryonic stage 13, RNA in situ); 2 more
- Glut4EF (Glucose transporter 4 enhancer factor): (embryonic stage 13, RNA in situ); (embryonic stage 16, RNA in situ); 2 more
- CG42460 (uncharacterized protein): (third instar larval stage, RNA in situ) PMID:20689801
- Lime (Linking immunity and metabolism): (embryonic stage 16, RNA in situ); (embryonic stage 14, RNA in situ); 2 more
- DIP-delta (Dpr-interacting protein delta): (embryonic stage 13, RNA in situ); (embryonic stage 15, RNA in situ); 2 more
- CG5828 (uncharacterized protein): (embryonic stage 14, RNA in situ); (embryonic stage 16, RNA in situ); 2 more
- alpha-Est7 (alpha-Esterase-7): (embryonic stage 16, RNA in situ); (embryonic stage 14, RNA in situ); 2 more
- Treh (Trehalase): (embryonic stage 13, RNA in situ); (embryonic stage 15, RNA in situ); 2 more
- Mlf (Myelodysplasia/myeloid leukemia factor): (embryonic stage 16, RNA in situ); (embryonic stage 14, RNA in situ) PMID:22411814; 8 more
- CG9743 (uncharacterized protein): (embryonic stage 14, RNA in situ); (embryonic stage 16, RNA in situ); 2 more
- CG10214 (uncharacterized protein): (embryonic stage 13, RNA in situ); (embryonic stage 15, RNA in situ); 2 more
- Fer1HCH (Ferritin 1 heavy chain homologue): (embryonic stage 16, RNA in situ); (embryonic stage 15, RNA in situ); 2 more
- Nhe2 (Na[+]/H[+] hydrogen exchanger 2): (embryonic stage 16, RNA in situ); (embryonic stage 15, RNA in situ); 2 more
- Pde1c (Phosphodiesterase 1c): (embryonic stage 15, RNA in situ); (embryonic stage 14, RNA in situ); 2 more
- Men (Malic enzyme): (embryonic stage 14, RNA in situ); (embryonic stage 15, RNA in situ); 2 more
- CG1847 (uncharacterized protein): (embryonic stage 15, RNA in situ); (embryonic stage 13, RNA in situ); 2 more
- CG17065 (uncharacterized protein): (embryonic stage 16, RNA in situ); (embryonic stage 15, RNA in situ); 2 more
- ush (u-shaped): (third instar larval stage, immunohistochemistry) PMID:19737914
- CG8112 (uncharacterized protein): (embryonic stage 15, RNA in situ); (embryonic stage 14, RNA in situ); 2 more
- CG6738 (uncharacterized protein): (embryonic stage 14, RNA in situ); (embryonic stage 13, RNA in situ); 2 more
- lz (lozenge): (second instar larval stage, in situ reporter) PMID:19460351; (third instar larval stage, in situ reporter) PMID:19460351; 17 more
- CG10621 (uncharacterized protein): (embryonic stage 15, RNA in situ); (embryonic stage 16, RNA in situ); 2 more
- Csas (CMP-sialic acid synthase): (embryonic stage 15, RNA in situ); (embryonic stage 14, RNA in situ); 2 more
- Gapdh1 (Glyceraldehyde 3 phosphate dehydrogenase 1): (embryonic stage 13, RNA in situ); (embryonic stage 14, RNA in situ); 2 more
- Mcad (Medium-chain acyl-CoA dehydrogenase): (embryonic stage 15, RNA in situ); (embryonic stage 14, RNA in situ); 2 more
- Men-b (Malic enzyme b): (embryonic stage 15, RNA in situ); (embryonic stage 14, RNA in situ); 2 more
- ref(2)P (refractory to sigma P): (embryonic stage 13, RNA in situ); (embryonic stage 16, RNA in situ); 2 more
- CG8036 (uncharacterized protein): (embryonic stage 13, RNA in situ); (embryonic stage 15, RNA in situ); 2 more
- Fkbp59 (FK506-binding protein 59kD): (embryonic stage 16, RNA in situ); (embryonic stage 15, RNA in situ); 2 more
- ApepP (Aminopeptidase P): (embryonic stage 16, RNA in situ); (embryonic stage 15, RNA in situ); 2 more
- galectin (galectin): (larval stage, northern) PMID:11809773
- Hsf (Heat shock factor): (embryonic stage 13, RNA in situ); (embryonic stage 14, RNA in situ); 2 more
- yki (yorkie): (third instar larval stage, immunohistochemistry) PMID:25454586
- Tep2 (Thioester-containing protein 2): (embryonic stage 13, RNA in situ); (embryonic stage 14, RNA in situ); 2 more
- qsm (quasimodo): (embryonic stage 16, RNA in situ); (embryonic stage 13, RNA in situ); 2 more
- CG14253 (uncharacterized protein): (embryonic stage 15, RNA in situ); (embryonic stage 13, RNA in situ); 2 more
- Tsp42Ef (Tetraspanin 42Ef): (embryonic stage 16, RNA in situ); (embryonic stage 14, RNA in situ); 2 more
- CG3829 (uncharacterized protein): (embryonic stage 14, RNA in situ); (embryonic stage 16, RNA in situ); 2 more
- gcm2 (gcm2): (embryonic stage 13, RNA in situ); (embryonic stage 15, RNA in situ); 2 more
- Fer2LCH (Ferritin 2 light chain homologue): (embryonic stage 16, RNA in situ); (embryonic stage 15, RNA in situ); 2 more
- fok (fledgling of Klp38B): (embryonic stage 13, RNA in situ); (embryonic stage 15, RNA in situ); 2 more
- Cipc (Clock interacting protein circadian): (embryonic stage 16, RNA in situ); (embryonic stage 13, RNA in situ); 2 more
- MESR3 (Misexpression suppressor of ras 3): (embryonic stage 15, RNA in situ); (embryonic stage 13, RNA in situ); 2 more
- CG9119 (uncharacterized protein): (embryonic stage 15, RNA in situ); (embryonic stage 14, RNA in situ); 2 more
- Atox1 (Antioxidant 1 copper chaperone): (embryonic stage 14, RNA in situ); (embryonic stage 16, RNA in situ); 2 more
- TM4SF (Transmembrane 4 superfamily): (embryonic stage 14, RNA in situ); (embryonic stage 13, RNA in situ); 2 more
- Fatp3 (Fatty acid transport protein 3): (embryonic stage 15, RNA in situ); (embryonic stage 14, RNA in situ); 2 more
- shep (alan shepard): (embryonic stage 15, RNA in situ); (embryonic stage 16, RNA in situ); 2 more
- CG8665 (uncharacterized protein): (embryonic stage 16, RNA in situ); (embryonic stage 13, RNA in situ); 2 more
- Ugt317A1 (UDP-glycosyltransferase family 317 member A1): (embryonic stage 13, RNA in situ); (embryonic stage 16, RNA in situ); 2 more
- CG11791 (uncharacterized protein): (embryonic stage 15, RNA in situ); (embryonic stage 13, RNA in situ); 2 more
- Pfrx (6-phosphofructo-2-kinase): (embryonic stage 15, RNA in situ); (embryonic stage 16, RNA in situ); 2 more
